autosomal recessive nonsyndromic deafness 102
Caenorhabditis elegans, Alliance of Genome Resources disease annotations

An autosomal recessive nonsyndromic deafness that has material basis in mutation in the EPS8 gene on chromosome 12p12.

Identifier: DOID:0110463
Synonyms: autosomal recessive deafness 102; AUTOSOMAL RECESSIVE NONSYNDROMIC HEARING LOSS 102; DFNB102; EPS8-related condition
Parent terms: is a autosomal recessive nonsyndromic deafness
Evidence codes: IEA electronic annotation

Associated genes (1):
- eps-8 (SAM domain-containing protein;SH3 domain-containing protein): implicated via orthology, IEA based on EPS8 (Hsa)
